Relations of Homo sapiens PSD4 in curated interaction databases, through Pathway Commons

PSD4 interacts with ACAD11 (BioGRID) [PMID 33961781]; ARF6 (IntAct) [PMID 21458045]; ARL14 (IntAct) [PMID 21458045]; ATG16L1 (BioGRID) [PMID 30196744]; BCR (BioGRID) [PMID 33961781]; DDX39A (BioGRID) [PMID 32393512]; EIF3M (BioGRID) [PMID 33961781]; GLB1 (BioGRID) [PMID 33961781]; GULP1 (BioGRID) [PMID 33961781]; HRAS (BioGRID) [PMID 30639242]; LDLRAP1 (IntAct/BioGRID) [PMID 25910212, 32296183, 33961781]; PPP2R2B (IntAct) [PMID 19156129]; SNX17 (BioGRID) [PMID 33961781]; THNSL1 (BioGRID) [PMID 33961781]; TYMS (BioGRID) [PMID 33961781]; USP9X (BioGRID) [PMID 20339350]; YWHAE (BioGRID) [PMID 33961781]; YWHAG (BioGRID) [PMID 33961781]; YWHAZ (BioGRID) [PMID 33961781]; ZRANB1 (BioGRID) [PMID 35944360].